Pathway: Cdc20:Phospho-APC C mediated degradation of Cyclin A
Species: Rattus norvegicus
Database: Reactome, Enrichment Map gene sets
Identifier: R-RNO-174184.1
Note: members projected from human orthologs

Genes (58):
Psmb6 Psmd6 Anapc16 Cdk1 Psmb7 Rps27a Anapc15 Mad2l1 Cdc16 Anapc2 Psmc2 Psmd13 Psmd3 Psmd1 Psmc4 Psma5 Ube2d1 Ubb Ube2c Anapc4 Psmd2 Psmb4 Adrm1 Anapc5 Psmb2
Psmd7 Psmd11 Anapc1 Psmb1 Psma2 Psmd8 Psmb3 Psmd12 Cdc27 Psmd14 Cdc20 Psma6 Psmc6 Cdc23 Ubbl1 Psmb6l1 Ube2s Ccna2 Anapc10 Ube2e1 Psma3 Psmc3 Psmc1 Psmc5 Ccna1
Psma7 Psmb5 Bub1b Anapc7 Cdc26 Psma1 Psma4 Ubc
